granular kidney
Mus musculus, Mouse Genome Informatics, Mammalian Phenotype annotations of single-gene genotypes

a kidney in which fairly uniform, diffusely and evenly situated foci of scarring of the interstitial tissue of the cortex (and sometimes scarring of glomeruli), and the associated slight degree of bulging of groups of dilated tubules, leads to the development of a minutely bosselated surface; such kidneys are seen in arteriolar nephrosclerosis or chronic glomerulonephritis

Identifier: MP:0011534
Synonyms: sclerotic kidney
Parent terms: is a abnormal kidney morphology

Genes whose perturbation gives this phenotype (7):
- Cd151 (CD151 antigen): Cd151<tm1Nki>/Cd151<tm1Nki> PMID:17015618; Cd151<tm1Lka>/Cd151<tm1Lka> PMID:18787104
- Col4a3 (collagen, type IV, alpha 3): Col4a3<tm1Dec>/Col4a3<tm1Dec> PMID:8956999
- Lrrk2 (leucine-rich repeat kinase 2): Lrrk2<tm2.1Shn>/Lrrk2<tm2.1Shn> PMID:20457918; Lrrk2<tm3.1Shn>/Lrrk2<tm3.1Shn> PMID:20457918
- Pdss2 (prenyl (solanesyl) diphosphate synthase, subunit 2): Pdss2<kd>/Pdss2<kd> PMID:5098070
- Ptgs2 (prostaglandin-endoperoxide synthase 2): Ptgs2<tm1Unc>/Ptgs2<tm1Unc> PMID:12428686
- Ren1 (renin 1 structural): Ren1<tm3Gom>/Ren1<tm3Gom> PMID:14563659; Ren1<tm1Tkh>/Ren1<tm1Tkh> PMID:15563565
- Tns1 (tensin 1): Tns1<tm1Efu>/Tns1<tm1Efu> PMID:9087448
